# alphav-beta3 integrin-PKCalpha complex (GO:0035866)

Organism: Mus musculus
Source: miEAA, GO Annotations indirect mature

microRNAs (19):
mmu-miR-466n-3p, mmu-miR-362-3p, mmu-miR-466e-3p, mmu-miR-741-3p, mmu-miR-669f-3p, mmu-miR-148b-3p, mmu-miR-1960, mmu-miR-669m-3p, mmu-miR-329-3p, mmu-miR-1894-5p, mmu-miR-466d-3p, mmu-miR-467g, mmu-miR-152-3p, mmu-miR-148a-3p, mmu-miR-362-5p, mmu-miR-677-5p, mmu-miR-466a-3p, mmu-miR-3086-3p, mmu-miR-297b-3p
